# DLX1 (distal-less homeobox 1)

Organism: Homo sapiens
Source: ChEA3 tissue library, brain
Content: genes co-expressed with the factor in samples of this tissue

Co-expressed genes (300):
DLX2, GABRQ, SP8, COL9A3, KLHDC8A, EXTL3, MIR9-1HG, BEST3, HLA-U, GPC1, ETV1, TNC, GPD1, TCF12, ARX, DCLK2, MYO5B, FABP7, NOTCH1, KRTAP21-4P, COL22A1, CACNG5, ITGA7, PDZRN3, PARP14,
MLC1, SALL3, PDGFRA, GAD1, SNTG1, MOXD1, VCAM1, SOX4, NCAN, INPPL1, RFTN1, DDR1, RNF180, MRC2, SMOC1, SOX9, DCHS1, ANGPTL1, CHST3, USP17L9P, ROCK1P1, IFI44L, MAP3K1, HCG4P5, STIM2,
SCGN, KLF18, CAPN5, HOPX, FIBIN, CRB1, A2M, ADAM9, CNGA3, PTPRZ1, EPB41L3, ARHGAP31, PFN2, ARHGEF6, GAB1, ROBO2, NPY, PCDHGC3, ABCA1, CCDC88A, GRIK3, WSCD1, ADAMTS16, HIP1, MYORG,
COLGALT2, DTX3L, EYA4, LIMD1, ITGB8, MAGI1, CBLN4, ELOVL2, PLCG1, LRRTM3, RGS6, H2BC3, RFTN2, MTSS1, LRP4, SOX6, RNF213, TRIB2, LGALS3, KIR2DP1, UBA7, CDK6, SLC35F1, BCAN, AGRN,
DLX5, ROBO1, SLC1A3, NXPH1, TAP1, QKI, NOTCH2, PTPRS, TGFB2, ALK, IGSF11, SEMA5A, SEPTIN7, GSX2, TCF4, LAMB2, SLC10A4, HAT1, NLRC5, MX1, SPAG9, CDCA7L, LIPG, FZD8, ITPRID2,
MEGF10, RAB31, C1R, SNRPGP10, SAMD9L, SYNM, SEPTIN11, ZFYVE26, IFI44, FADS2, IFIH1, BPIFA3, H4C1, ADAMTS3, POU3F3, LIMA1, RP11-777B9.5, GS1-304P7.1, CHST11, SUB1, FLNA, SRGAP2C, LIFR, CTNND1, GLCCI1,
SCARB2, PROX1, PARP9, DBI, ADGRG1, CACNB2, SAMD9, TRIM22, C1S, PLEC, FOXO3, C3orf70, FOXG1, DLG5, ST8SIA5, FAM110B, TLE1, NEK6, SP9, H3C3, PARP10, MYO10, B2M, SLC26A1, IFI6,
TMTC2, DIP2B, CHD9, DLX6, KITLG, ACOX1, HEATR5A, NEDD4L, RASSF10, PSMB8, MIMS2, TTYH3, APOL6, CORO2B, HLA-A, STAT1, PLXNB1, ACSS3, IGDCC4, EXOC7, PMP2, SELENON, SRGAP2B, TAPBP, CACNG4,
ZNF436, NTN3, SLC6A11, DDX60L, LRRN3, SEMA6D, STAT2, CSPG5, CORO1C, CHPF, SNCAIP, LRRC3B, SDK1, OAS3, MAML2, B4GALNT4, C1QTNF5, CCND2, RP11-294C11.9, DDX60, PAG1, CFI, CHST10, DCX, ZSWIM8,
FXYD6, LMO2, SCARA3, HMGCS1, BBOX1, ATP2B4, IFI16, SH3BP4, METAP1D, DENND5A, LPA, NLGN4X, ARHGEF28, ACSL3, JMJD1C, C4A, IFIT2, KCNN3, FAM111A, CTNNA1, SALL1, IRF9, CALB2, SLC15A2, RTL6,
AMZ2P1, SP3, MEGF11, HEG1, ZEB1, IFIT3, GNB4, RP11-124L9.2, FAM171B, TRAPPC3L, RSAD2, H3C4, TFPI, NLGN3, APOL4, NPAS3, NUMA1, TENT5B, IL17RD, RP11-958N24.1, ERLEC1, ETV5, ACTN2, ZNF704, RHOBTB3,
CH507-254M2.4, MPPED2, EFEMP2, OBSL1, MORC4, TMEM174, IER5, MAP4K4, ADGRB2, MAB21L3, ABCC9, H3C1, ZKSCAN8, H3C13, SHC2, PSRC1, GRIP2, CXCL10, TMBIM6, USP32P3, SYNE2, PTPRG, IGSF3, PCDHGA2, CDCA7
